GO term: histone H3K56ac reader activity
Species: Aspergillus nidulans FGSC A4
Database: Gene Ontology annotations
Description: A histone reader that recognizes a histone H3 acetylated at lysine 56.
Identifier: GO:0140129
Parent terms: is a histone H3 reader activity
Aspect: molecular function
Evidence codes: IEA electronic annotation

Genes annotated directly (1):
- gcnE (histone acetyltransferase GCN5): enables, IEA
